prolidase deficiency pathway
Homo sapiens, Rat Genome Database Pathway Ontology annotations

A rare autosomal recessive disorder resulting from alterations in collagen metabolism and due to defects in the prolidase PEPD gene. The condition is manifested in skin ulcers and mental retardation.

Identifier: PW:0002181
Parent terms: is a inborn error of amino acid metabolism pathway; is a genetic skin disease pathway
Evidence codes: EXP inferred from experiment

Genes annotated directly: EXP from SMPDB (20):
- ALDH4A1 (aldehyde dehydrogenase 4 family member A1)
- ARG1 (arginase 1)
- ASL (argininosuccinate lyase)
- ASS1 (argininosuccinate synthase 1)
- CKB (creatine kinase B)
- CPS1 (carbamoyl-phosphate synthase 1)
- DAO (D-amino acid oxidase)
- EPRS1 (glutamyl-prolyl-tRNA synthetase 1)
- GAMT (guanidinoacetate N-methyltransferase)
- GATM (glycine amidinotransferase)
- GLUD1 (glutamate dehydrogenase 1)
- GOT1 (glutamic-oxaloacetic transaminase 1)
- NOS1 (nitric oxide synthase 1)
- OAT (ornithine aminotransferase)
- OTC (ornithine transcarbamylase)
- P4HA3 (prolyl 4-hydroxylase subunit alpha 3)
- PRODH (proline dehydrogenase 1)
- PYCR2 (pyrroline-5-carboxylate reductase 2)
- RARS2 (arginyl-tRNA synthetase 2, mitochondrial)
- SLC25A15 (solute carrier family 25 member 15)
